Organism: Gallus gallus
Source: Gene Ontology annotations
Aspect: biological process
Evidence codes: IEA electronic annotation

Genes annotated directly (1):
- HDDC2 (HD domain containing 2): involved in, IEA

Further genes annotated to more specific terms (8):
NT5M, NT5C1A, ADA, CDA, UPB1, DPYD, UPP1, UPP2

GO term: deoxyribonucleoside monophosphate catabolic process
The chemical reactions and pathways resulting in the breakdown of a deoxyribonucleoside monophosphate, a compound consisting of a nucleobase linked to a deoxyribose sugar esterified with phosphate on the sugar.
Identifier: GO:0009159
Synonyms: deoxyribonucleoside monophosphate breakdown; deoxyribonucleoside monophosphate catabolism; deoxyribonucleoside monophosphate degradation
Parent terms: is a nucleoside monophosphate catabolic process
Child terms with annotated genes: purine deoxyribonucleoside monophosphate catabolic process (3); pyrimidine deoxyribonucleoside monophosphate catabolic process (6)
